# chitin deposition: abnormal

Organism: Candida albicans SC5314
Source: Candida Genome Database phenotype annotations

The pattern of chitin deposition in the cell wall.

Genes whose perturbation gives this phenotype (23):
- CHS3 (chitin synthase): null, homozygous diploid, classical genetics, mutant shows no bud scars PMID:7479842; null, homozygous diploid, classical genetics, short-chitin microfibrils are absent PMID:17971081; null, homozygous diploid, classical genetics, reduced cell wall chitin content PMID:10439400
- INP52: null, homozygous diploid, classical genetics, moderate abnormalities, with small patches of abnormal chitin staining in some of the cell populatio PMID:38776129
- CDC10 (septin): null, homozygous diploid, classical genetics PMID:12819094
- MYO5 (myosin 5): null, homozygous diploid, classical genetics PMID:16896210; null, homozygous diploid, classical genetics PMID:12455956
- GPI7 (mannose-ethanolamine phosphotransferase): null, homozygous diploid, classical genetics, cell wall exhibits increased chitin content PMID:12101300
- ARP2 (actin-related protein 2): null, homozygous diploid, classical genetics, cell wall chitin deposition is aberrant and random PMID:20141603
- CHS8 (Chs8p): null, homozygous diploid, classical genetics, long-chitin microfibrils are absent PMID:17971081
- CHS4 (Chs4p): null, homozygous diploid, classical genetics, reduced cell wall chitin content PMID:10439400
- RTS1 (protein phosphatase 2A regulatory subunit): null, homozygous diploid, classical genetics PMID:31185286
- GFA1 (glutamine--fructose-6-phosphate transaminase (isomerizing)): reduction of function, heterozygous diploid, classical genetics, 37 deg C, altered chitin content and decreased induction of chitin synthesis PMID:15158264
- SLA2 (Sla2p): null, homozygous diploid, classical genetics PMID:16896210
- CYK3 (Cyk3p): repressible, homozygous diploid, classical genetics, methionine and cysteine in the medium (repressing conditions PMID:20383711
- CFL1 (Cfl1p): null, homozygous diploid, classical genetics PMID:25130162
- GPI19 (phosphatidylinositol N-acetylglucosaminyltransferase): repressible, heterozygous diploid, classical genetics, repressive conditions, uniform distribution over cell surface PMID:20576690
- CDC55 (protein phosphatase 2A regulatory subunit): null, homozygous diploid, classical genetics PMID:31185286
- SMT3 (SUMO family protein): null, homozygous diploid, classical genetics, revealed by Calcofluor White staining PMID:21209325
- ECM33 (Ecm33p): null, homozygous diploid, classical genetics PMID:26870022
- CHS7 (Chs7p): null, homozygous diploid, classical genetics, decreased chitin content, septal abnormalities, and prominent bud scars PMID:16079341
- CDC11 (septin): null, homozygous diploid, classical genetics PMID:12181342
- IRS4 (Irs4p): null, homozygous diploid, classical genetics, abnormal chitin distribution in hyphal cell walls during agar-embedded growth but not during growth  PMID:16151204
- INP51 (phosphoinositide 5-phosphatase): null, homozygous diploid, classical genetics, moderate abnormalities, with small patches of abnormal chitin staining in some of the cell populatio PMID:38776129
- CAALFM_C103750WA (uncharacterized protein): null, homozygous diploid, classical genetics, 50% decrease in chitin in cell walls PMID:38786671
- KEX2 (kexin): null, homozygous diploid, classical genetics, liquid RPMI 1640 or YEPD plus serum media at 37 deg C PMID:9360967
